Organism: Caenorhabditis elegans
Source: Gene Ontology annotations
Aspect: molecular function
Evidence codes: IBA biological aspect of ancestor; IEA electronic annotation

Genes annotated directly (1):
- T26C5.3 (Acetyl-coenzyme A transporter 1): enables, IEA; IBA

GO term: acetyl-CoA transmembrane transporter activity
Enables the transfer of acetyl-CoA from one side of a membrane to the other. Acetyl-CoA is a derivative of coenzyme A in which the sulfhydryl group is acetylated; it is a metabolite derived from several pathways (e.g. glycolysis, fatty acid oxidation, amino-acid catabolism) and is further metabolized by the tricarboxylic acid cycle. It is a key intermediate in lipid and terpenoid biosynthesis.
Identifier: GO:0008521
Parent terms: is a organophosphate ester transmembrane transporter activity; is a nucleobase-containing compound transmembrane transporter activity; is a sulfur compound transmembrane transporter activity
